Prominent nipples
Homo sapiens, Human Phenotype Ontology gene annotations

Identifier: HP:0004405
Parent terms: is a Abnormal nipple morphology

Genes with this phenotype in their diseases (2):
- INSR (insulin receptor): Donohue syndrome (ORPHA:508, frequent); Donohue syndrome (OMIM:246200, 3/3)
- RAB3GAP2 (RAB3 GTPase activating non-catalytic protein subunit 2): Martsolf syndrome 1 (OMIM:212720)
